GO term: ubiquinone binding
Species: Homo sapiens
Database: Gene Ontology annotations
Description: Binding to ubiquinone, a quinone derivative with a tail of isoprene units.
Identifier: GO:0048039
Synonyms: coenzyme Q binding
Parent terms: is a quinone binding
Aspect: molecular function
Evidence codes: IBA biological aspect of ancestor; IDA direct assay; IEA electronic annotation; ISS sequence or structural similarity

Genes annotated directly (6):
- COQ10A (coenzyme Q10A): enables, IEA
- SDHB (succinate dehydrogenase complex iron sulfur subunit B): enables, ISS
- COQ10B (coenzyme Q10B): enables, IEA
- ETFDH (electron transfer flavoprotein dehydrogenase): enables, IDA PMID:14640977
- MT-ND4 (mitochondrially encoded NADH dehydrogenase 4): enables, IBA
- SDHD (succinate dehydrogenase complex subunit D): enables, ISS; IBA
